POLR2A HCT116 hg19
Homo sapiens, Enrichr library ENCODE TF ChIP-seq 2015

Set type: target genes near binding peaks of a transcription factor in ChIP experiments
Resource: http://genome.ucsc.edu/ENCODE/downloads.html

Genes (2000):
ASAH2B, PTPN6, COTL1, YTHDC1, UBA6-DT, SNRPD3, MECR, RPL14, VANGL1, ALG6, SEPHS2, DROSHA, RPS19, H2AC7, CYB5D1, JRKL, RASSF7, COX6B1, PLK2, ABCF3, FPGS, RPUSD2, HSF2BP, PEDS1, APPBP2,
DNAJC13, SGO2, CDC42EP2, PCCA, FLJ40852, DNAJC9-AS1, DHRS1, BBS2, BCL2L12, HIGD1A, HIF1AN, RPL10, MANF, SDHAF4, MRPL52, GPAM, CHTF8, ARK2N, GLIPR1L2, KDM5C, CITED2, SELENOO, TMED9, CDK2AP1, CTNNB1,
SLC25A40, TYW1, TIPIN, UBR5, HYCC1, EXOSC10, CASC2, ELAC2, POLH, GTPBP10, GAA, FASTK, TIA1, SNORD74, ENDOD1, RABGEF1, SUMO2, LOC388553, DNAJB1, ZNF14, DAGLB, PSMC5, DGCR6, NFE2L1, EAF2,
CDC42, CDCA5, MIR3610, IFI27L1, DUS2, TRAPPC12, ELP3, PLRG1, PABPC4, POFUT3, MRPL16, OSBPL8, SEC14L4, DNAJB12, RNF44, FARSB, PGM2, ELP4, OPN3, RCL1, METAP2, LOC100507250, TNFSF9, SINHCAF, PAWR,
LIMA1, TMEM258, DYNC1H1, NRF1, GEMIN6, GTF3C4, TCTA, EID1, BCKDK, RPS24, EP400P1, BBS4, NEK2, RAB2B, KRT8, SAFB2, MARS2, XPC, RHOB, ZNHIT3, UNC79, LOC100505876, PHYH, COMMD3-BMI1, HPS4,
C19orf33, PPP1R2, PIGX, NDUFA5, NOP56, SRSF1, PIP4K2C, SF3B3, ZCCHC9, TMEM126A, UTP4, PSMA4, COPE, FBXL3, ADPRM, G3BP2, ZNF346, EXOSC4, EPHX2, FAM43A, FBXL9P, COPG1, PSMD12, TJAP1, C22orf23,
ATP5F1C, ERI1, EEF1G, ZNF708, ATP6V0A1, ZNF766, PTPN18, LSM7, SCAMP3, FPGT, NIPAL1, SLC35G1, SEMA7A, AARS2, TMEM230, CAVIN1, SHARPIN, CCDC25, DLST, IFT88, EEF1E1-BLOC1S5, USP33, DNAJB9, STX12, DDHD1,
RCC2, GRWD1, ZSWIM6, NENF, PIGH, GEMIN5, YLPM1, PCMT1, UAP1, SLC6A6, DDX51, EIF3I, MSX1, NUDT1, SUOX, TUBA1A, LOH12CR2, LMNA, WDR55, COG8, DENND10, SARAF, SUPT3H, TATDN2, TMEM179B,
ESCO2, P4HA2, POFUT1, MINDY4, DHX38, ZNF343, EXOSC9, DCAF12, SMG6, SLC25A4, OGFOD3, VASN, ZDHHC18, SNRPB, RNF166, ERLIN2, DRG2, DNAJC11, METAP1, LYAR, GNAI1, DDX27, KNTC1, ZNF837, MPI,
LOC100287015, GGNBP2, EPHA2, HNRNPM, RND1, CD55, PDCD5, EFHD2, SMU1, BRCA1, LINC01547, LOC100131347, ING3, SNX10, TBC1D15, CENPK, BTG3, NICOL1, ZNF706, N4BP1, TUBGCP6, RPLP1, RBM14-RBM4, THRAP3, PRR14L,
ST3GAL4, API5, RAB10, DHDH, SLC25A19, CRK, DRG1, ATP5MG, FANCL, SLC35F5, DCP1A, STX16-NPEPL1, SELENOK, SPINDOC, SLC12A7, DNA2, C1GALT1, SH3BGR, PIGY, SRRM1, EMC4, COA4, RABGAP1, SYNJ2BP, RRP7BP,
NXF1, MED8, NOP2, WIPI2, GPATCH4, GLMN, GRPEL2, SPSB1, ICE2, DCAF16, ENDOG, DDX21, LOC100287042, YOD1, PIEZO1, IKBIP, KCNK1, YAE1, ZNF41, NME6, ABCC5, TIMM44, UBL7, ZNF138, NUP133,
GNPDA1, CCT3, MIPOL1, DYNLL1, TMEM131, CYRIB, MTX3, IFRD2, DERL1, ERO1A, SNX7, TOR1AIP2, ZNF707, HUS1, EZR, IGFBP2, TMEM120B, LNPK, CYP4V2, SPAG5-AS1, TDP1, LOC645212, SEC63, CNTROB, RPRD1B,
YBEY, HBEGF, CDC26, SEC23IP, SNRPB2, ARGLU1, TRMT5, SETDB1, MRPS12, MRM2, AFF4, CD47, LOC255512, DNAJC30, PDHB, R3HCC1L, AURKB, ZNF23, AP1M1, TTC32, CDAN1, NF2, MAP2K4, CCDC24, JMJD4,
TMOD3, PYGL, FASTKD2, FBXW11, ATE1, GCLC, TSEN2, SYNJ2BP-COX16, CFAP119, NOL6, RDX, ASH2L, DFFA, FZD1, EME2, C1orf35, POLR1F, ACOX3, ATF7, NUDT19, SFN, GOLGB1, TMEM14A, PDIA3, UBE3A,
NMRK1, SGO1, KIN, SERPINE2, PFKL, ATP1A1, TGFBRAP1, LRRC40, STRIP1, PDSS2, KIF23, KIZ, MIF4GD, DSTYK, ANGPTL4, CKAP5, SAR1B, PLSCR3, AP5M1, HINT2, MAGT1, AURKA, NUFIP2, TOP3B, EXOSC7,
OGT, RNF141, TUFT1, SMAP1, INPP4A, RTCA, NPTXR, SPDL1, WBP1L, RNF41, ARFIP2, NELFB, IGHMBP2, TRIP4, TUBB2A, COQ2, KDM4D, RPL36AL, GTF2F2, NUDCD3, UQCRFS1, FAM222B, PRMT2IP, TM9SF3, MRPS10,
MOGS, NANS, CENPV, MED28, TMEM203, DRAM1, SAMHD1, MCU, HOXA9, C5orf15, C12orf60, ADAT2, HELQ, HINT1, NKIRAS2, ERLEC1, ZCRB1, CRLF3, EIF2B1, AFMID, IDH2, SLC25A17, RBM12B, GPSM2, LMBR1L,
AGGF1, SLC9A3-OT1, ZNF714, ADPRS, UQCC6, WDR31, POR, GANAB, SLC6A17, RND3, H6PD, CNTLN, SLC37A3, CTNS, RHBDF2, HERPUD1, NCBP2, SNX1, ZC3H13, MINDY2, YKT6, SLC25A36, THOC1, RBM22, SEPTIN7P2,
PHAX, UBA1, STAT6, PIGG, VDAC3, STAG3L2, RAD54B, ZFR, GAMT, MAGOHB, OR51B5, FAM234A, TUBA4A, CCNG1, CASP8, MIR658, GINS1, MLLT11, OSER1, RNASEH2A, MICALL1, ESCO1, TRAPPC4, NDUFS5, KLLN,
MRPL39, DDX17, ZDHHC4, BCS1L, HMG20A, GADD45B, VPS33A, NEMF, FSD1L, RPUSD4, RABEPK, LOC100506963, ARL8A, NFRKB, CEP120, ZFAND4, PMEL, CAPZA1, NUDT7, RBM14, CAB39, DBT, NOA1, METTL6, CST3,
LPAR3, PKIB, NDUFB1, GSTK1, TPX2, HMOX2, PAN2, NOP10, GUF1, LOC100287314, DCTN5, USP6NL, TWF2, TBC1D20, ST3GAL3, CCDC121, MRPL47, ATF7IP2, SZT2, DCAF10, CEP70, SEM1, OVCA2, ZNF251, UBL5,
PDIA4, ATP6V1F, CHERP, RBAK-RBAKDN, OXR1, SUCLG2, RCN2, NAE1, CHAC2, DISP3, YIPF3, PTPDC1, AP2B1, MRPL30, MRPS24, TMEM97, CARINH, STAG3L4, LOC647979, TBC1D19, COA6, LRIF1, NOL10, FOXO3, NARS2,
SEC14L1, VCF1, PFDN2, SMAD6, TUBA1C, GGA2, MANBA, PRKAA1, NSUN2, PIH1D1, GNPNAT1, CPSF6, NAGA, COX11, GIT2, METTL2B, ITSN1, TAMM41, ABRACL, TOP1MT, ORC3, PTPRK, ERV3-1, CANT1, UBE2D4,
LOC100131067, TMEM38B, SOX9, RBM45, NME1, SUPT5H, UFSP2, LOC100507240, SOCS1, MRPL21, PHLDA2, SLC25A1, RNF10, LRATD2, ACP6, TIMMDC1, UBAP1, VDAC1, CEBPZ, CREB1, GGCX, LOC100505826, ACSL3, POLL, PLCG2,
XRCC4, FCHO2, MIR3175, ZDHHC3, MED11, RABL3, THAP6, NDUFAF6, PCM1, MAP2K5, ACAD10, GPATCH2L, PHPT1, CCDC82, NAA16, NDUFA2, MKNK2, HACD3, CIAO1, MRTO4, PCSK9, FBXO34, RUBCN, SPIN3, C2CD5,
YEATS2, PEDS1-UBE2V1, CTU2, ECI1, PFKFB3, NRDE2, RNF167, ZBED8L, NUDT3, AKR1A1, TRAM1, MIOS, SYS1-DBNDD2, EPHX1, ANAPC10, ZNF337, BBS7, PAPOLG, CCNB1IP1, UBFD1, MRPL44, LOC401397, COA5, AP3M1, NSL1,
CIBAR1, ARL3, ZNF48, HSDL2, DCTN6, EXOC5, SACK1D, NDUFAF5, C3orf38, MRPS26, KDM4B, PLPP6, POLB, LGALS3BP, MED7, FAM168B, COMMD3, ZBED5, YTHDF3, NQO1, METTL2A, COG6, SNAPC5, SECISBP2L, ARL2BP,
SDHA, DIPK2A, TP53RK, GATA6, CDCA7L, INTS12, MED1, NOB1, MIR1181, RTL8C, TEX22, TADA1, LOC257396, SEC22B, COX4I1, CCNB1, PIGT, ITM2C, C1D, UBASH3B, ANKRD10, TOMM20, ZNF271P, PSPC1, PNPT1,
NIT2, SLC35F6, SPICE1, CSRNP2, SCO1, HIBADH, TRIT1, RPSA, USP11, PLOD1, NDUFB4, MRFAP1L1, BDNF-AS, MAGED1, DDIAS, ENTPD6, TALDO1, TAF4B, MCTS2, FRMD6-AS1, SLC35E3, GLI4, BBX, ITGB3BP, F3,
NAXD, GALT, DUSP11, DAB2, SDCBP, THYN1, SLC39A14, TMX1, HMMR, RPL34, TMCO6, GMPS, XPA, APPL2, HOXA4, TPK1, BIRC5, EEF1E1, PHKG2, PPHLN1, PDCL3, TRNAU1AP, MIEF1, NSUN3, GALE,
DDX59, CCNA2, TRIM4, METAP1D, PDLIM5, PVR, DHX36, ECD, SMAD4, SNHG20, UHRF1, EMC3, RNF149, SNU13, ATP5MJ, CAGE1, FADD, SMPD2, SLC25A16, TMEM18, ENPP4, ZNF264, AKAP8L, ENTPD4, KANSL2,
MCRS1, AIMP2, NOL8, COPS5, ARL4D, TRIM24, TXNDC9, FBF1, LOC401980, SCARB2, SCAND2P, MYL6, NCOA4, TGDS, FBXL6, CLTA, RB1CC1, PRPF4, SUPT20H, L3MBTL1, SLC9D1, ANAPC13, USP20, SDHAP3, OTULIN,
ISG15, SF3B5, ARMH3, WDR3, RAB11A, FDX1, FEM1B, MAP3K13, FUS, CNBP, THOC5, DUS4L, SIRAL1, GEM, PPP3CC, LOC284385, TRMT10C, RPS26, LEMD3, NDUFAF2, DNM1L, UNC13B, OSR2, FARSA, CDKN1C,
ELOVL1, IRAG1-AS1, GPS2, MRPL9, RPTOR, ZNF680, RPL13AP5, USE1, GAR1, IFNAR1, ATP5MC3, ARC, HDAC3, ZNF620, IRX4, LRRIQ3, TRAK2, NDUFA9, SLC25A12, CEP85, NOP53, NUP93, TOMM22, MTIF3, ARMC8,
NARS1, CDC42EP3, YTHDC2, EI24, RPS10, ERGIC3, EDEM2, BTBD3, CLYBL, NDOR1, NDUFA13, NDUFB6, EIF4G2, AACS, CHPT1, GAL, TMEM59, ENY2, TMEM234, MTDH, RPF2, SAP30BP, MED18, WDR82, POLK,
GTF3A, LOC81691, DCK, MRPS5, ZNF286A, CPTP, RGS16, DNASE2, GTF2H1, CHMP2B, IDS, USP21, ANGEL1, ZNF767P, TBC1D9B, CHPF2, ZBTB49, EAF1, FAM219B, SDC4, TATDN3, IQCB1, IPO11, SLC38A10, RAB25,
KCNG1, UPF1, OXNAD1, CYB561D1, LMTK2, SLC49A4, TECPR2, GON7, MGME1, MIR3655, NOL7, TMEM184C, CWC15, PIGZ, POGK, UTP25, TRIM56, TRNT1, PGRMC1, SDHAF1, RPAP3, UQCRB, ENTPD3-AS1, ZNF621, ABHD13,
AGPS, UBR3, RALGAPA1, RRM1, HERC4, ATP1A1-AS1, RBM28, LOC654342, TLR5, LITATS1, MOCS2, CINP, BRI3BP, CDK2, NEMP2, PEBP1, NEIL2, RPL35A, HDHD2, UQCRC1, PPP1CA, UBE2J1, TMEM39B, CCDC138, YEATS4,
FECH, ATP5IF1, ATP13A2, HAUS2, PKD2, SRSF6, ACTR3B, TOMM34, EGFR, CRYZ, CCS, SNX6, CERS6, FAU, FAM204A, POMGNT2, PLPBP, ABHD18, LOC100506023, TUBG2, TOP6BL, SMARCA5, GTF2A1, NFS1, MACROD1,
EIF2D, FAM114A2, PSMD8, TRPC1, MCM8, LMLN, SLU7, UBE3D, OIP5-AS1, FAM120B, NDUFAF7, INTS8, MON1B, ZFAND1, MAN2B2, ANAPC16, HSBP1, JAGN1, TMEM135, ZNF202, RARS2, USP46, RPL29, AVL9, RANBP6,
SCAP, TRAPPC6B, MRPL38, DNPH1, C8orf76, RNF115, OSBPL11, ZNF92, UBR1, MRPS30, ABHD14B, SNX29, PSMA6, DBI, SNX14, SLC67A2, TAOK2, PARN, TBCE, INTS14, RPP38-DT, DISP1, NUP98, HILPDA, MELK,
ACTL6A, FAM174C, HCFC2, PPP2R2A, DGCR6L, EPC2, ELOVL6, UGGT1, CCDC80, PDCD2L, MINDY3, CACNB1, C1GALT1C1, LIG4, NUF2, FRG1, LDLR, C19orf53, C11orf58, SLC25A44, PPP5C, SMG7-AS1, NEK9, MRPL50, CHRNA7,
PPIH, PRCP, ZCCHC8, FAM149B1, SLC7A5P2, TXNDC5, ARMC1, TNFAIP8, R3HCC1, STT3A, MRPL22, ADAM10, CKS1B, CYP51A1, UBE2V2, TMEM41A, GORAB, SRP9, VMP1, MASTL, RPAP1, MLF2, NUDC, ZNF786, NBPF3,
RAB3GAP2, MTR, OSGEP, TBC1D7, LOC253039, SLC8B1, KLHL2, NFX1, ALG12, UBXN7, SIX5, UTP11, TRIAP1, RSL1D1, PTEN, RAB14, CPNE3, NUP35, BRMS1, RUSF1, POP7, F11R, KLHL20, SECISBP2, YIPF4,
RAD9A, SNRPA, GAK, SPAG5, RBM8A, GPHRB, TMED5, HACE1, ZNF273, RSBN1, THAP5, ABRAXAS2, DUS1L, NR2C2, CMTR1, PKN1, SDR42E1, MYO1E, LOC100499467, MNAT1, GPR180, GBA1, FBXO21, POMP, UMPS,
ZDHHC20, DNAL1, MIR3917, LOC643770, SPR, PREP, MIR4707, MARK3, VPS33B, CCNYL1, FNTA, CDKN3, HDHD5-AS1, ATG16L2, ELL2, SMYD4, ABRAXAS1, METTL22, SCAMP2, ERN1, DCUN1D1, PITPNA, PPP1CC, MTFR1L, TAF13,
ACAA2, CCDC43, NAA35, CACUL1, CYB5R5, STARD3NL, POLR3GL, NECAB3, KXD1, EFR3A, LRRC46, VSIG10, MANBAL, C15orf40, STAT5B, CTF1, NFAT5, ZMPSTE24, HNRNPH3, DCUN1D5, UBE2A, OTUD3, DYNLT1, SDHC, VPS37B,
ZSWIM1, TBCC, MKNK1, MDH2, KLHL9, ZNF740, VPS29, CLCC1, EML4, CSRP2, SKIC3, ZKSCAN3, STK38L, SLC5A3, PELI1, APTX, TIPRL, H3-3B, NOL9, PPP1R8, PBRM1, PIGK, SMYD3, MESD, GLE1,
SSR1, YWHAQ, ZNF8, TLE3, STK38, LOC100272217, DTD2, TSPYL4, SAP30L, MYO5C, GDF15, RBBP6, CBFB, HM13, RECQL4, INTS5, RTN3, RABL6, SPPL2B, LOC100507053, KLHL22, ENSA, PFAS, GPX4, DCAF1,
PRRC1, SLC19A2, RNF11, CIP2A, HSPD1, PRR13, SEC31A, ARSK, RPL7A, AOPEP, EFCAB7, TMEM147, VAMP1, RMDN1, DYNLT2, TIMM10B, RNF139, ITGA6, NOD1, TSC2, MZT2B, AKAP1, PPIC, DMTF1, BORCS5,
MIR3615, UBE4A, TOR3A, SLC11A2, NSMF, GSEC, NECAP2, CSTB, APIP, TOMM5, KNL1, NDUFAF1, PAM16, NIT1, FANCI, ZNF213, HPS6, VCF2, KLHL12, TBCCD1, MOAP1, FANCG, TMPO, ORMDL1, GDE1,
HPS3, LEO1, FBXW9, PMM2, ENTREP3, IPPK, BAIAP2, CENPL, SKA1, AMOTL2, KIF5B, POLDIP2, DHX15, GEMIN2, UTP14A, EIF3D, COQ10B, COPB1, TMEM161A, PRRC2C, ZNF451, ITCH, XRRA1, CDCP1, PRPF8,
CYBC1, MCAT, TRIM68, SURF2, EIF3A, TXN, HYOU1, FZD3, NOTCH2NLA, ALDH2, F2RL1, ATAD2, ZNF695, HOXC9, BRK1, ETNK1, KLHDC4, LOC100133991, RBBP9, ZNF408, TBC1D23, TAPT1-AS1, ACTR2, TNIP2, IFT56,
PTGR3, MAD2L1BP, MRPL32, NHERF1, CHCHD1, DLEU1, ATP5F1B, TRAPPC2L, CAPZA2, NMD3, ACER3, CSPG4, MRS2, TEX10, ATP6V1C1, PRMT3, SLC52A2, ARFGEF1, DLD, SEPSECS, NGFR, ERCC6, RPS7, SRP14, FOXRED1,
PSMG3-AS1, KCTD18, IK, FEN1, DGUOK, SLC38A6, SRSF11, HINT3, EIF1B, EEF1A1, VCL, ALKBH2, SLC25A37, MAP1S, CARNMT1, ITGA2, MRPS18A, DHRS7B, WNT9A, PFDN1, SORD, SERPINB9, KCTD5, OST4, MCRIP2,
TAGLN2, STK17A, SLC38A12, SNRNP40, GADD45GIP1, PRELID3A, CBLL1, TTC38, CCNC, POC5, ZNF738, RRAGA, SIN3B, SOX13, METTL15, BCAT2, LOC100506746, FUCA1, TIMM22, RBM5, SEC23A, SYNJ1, C8orf82, ABHD3, DDX50,
LOC100506368, MIR1915, GATC, SNTB2, TNFRSF10A, HNRNPH2, ARPC1A, JADE2, ZBTB6, AP1G1, PPIE, FNIP1, KCTD11, ATR, ZSCAN25, ORAI1, LUZP1, MTCP1, RFT1, CALR3, LYSET, TLN1, POLD1, RAB33B, HMGCL,
SMOX, EOGT, SLC35A3, ARCN1, GK5, N4BP2, SUFU, UBA2, MRPS17, METTL16, GDPD1, RANBP10, ZSCAN21, PCMTD2, ELAC1, UBE2D1, CDC123, CLK4, TUFM, UBXN2B, ZC3HC1, ATOX1, SELENOT, CC2D2B, DYNLL2,
HNRNPUL1, MICU1, SNX18, GPR63, SERTAD1, USP39, TFCP2L1, DMAC1, PIGF, FRS2, USP10, SNX11, RPP25L, GALNT11, FYRD1, OLA1, ERGIC2, FPGT-TNNI3K, LMNB2, RPS20, NEU3, TMEM14B, GNPDA2, GEMIN8, MPHOSPH6,
PSMG3, EIF2B2, PALS1, SNHG12, ZMYM1, ZBTB21, FBXO5, MMADHC, WDR48, PRPSAP2, ZC3H7B, E4F1, DHX34, TINF2, TNKS2, RIPK4, DNAJC17, KIAA1191, TCAIM, NMU, SPTLC1, TYW1B, PIM3, USO1, TBC1D12,
SF3A3, DNAH14, PDP2, C3orf52, DOLK, TMEM70, CDC50A, DHRS11, TTC17, ICMT, AP1B1, RNF7, NOP9, NOP58, RPS10-NUDT3, RNF223, ALDH9A1, MDM4, RPL13A, ZNF843, TAF1B, IP6K2, NMT1, EIF3E, PPP1R15B,
ZC3H15, PDCD11, PFDN5, IBTK, RABGAP1L, SRPRA, STXBP4, SLC7A6OS, RAD23B, NKTR, RNF8, EIF3M, SNX21, HSPA8, NRBP1, COPS2, PALB2, MYL12A, NSRP1, AKAP10, LYPLAL1, RAB17, CCDC51, CCDC167, PEX7,
ZNF326, C6orf52, PDLIM3, HAGHL, NANOS1, PPP6C, PATJ, AP5S1, UNC50, CDC42SE1, JPX, CDC5L, CYTH2, SNX3, C12orf57, NPC1, ZWILCH, ANKRD13C-DT, ANAPC11, LOC646903, ZNF691, PLEKHF2, ZC3H12A, ALAS1, ZNF552,
EXOSC3, WTAP, BRAP, RARS1, CYSTM1, EIF4EBP2, PGAP3, PLEKHA8, TUT7, SAPCD2, TENT5C, CERK, DDX19A, PPP1R15A, PCSK5, PHC3, RPS9, KPNA6, ANKFY1, NUP188, ZNF780A, TBK1, LPAR2, CDK5RAP1, SPRY1,
SRSF9, POLR2F, TTC31, SLC22A5, ESPN, CMC4, PSMD4, STK24, NT5DC3, NDUFS8, PVT1, NPM3, ANKRD26, MYO9A, TFAM, LEPROTL1, NDUFB10, NHLRC2, RGP1, RTCB, TCIRG1, NRBF2, MCCC2, STAG1, NDFIP1,
WRNIP1, ENTR1, TUBD1, ETF1, INTS11, SLC35B4, STX16, COQ5, HEYL, CEP78, SRP19, ZNF503, GNA13, LOC152217, STRADB, ERI2, UBE2K, TACO1, PWWP2A, SDF2L1, XYLT2, B3GALT4, S100A13, EMC10, B4GALT7,
ACAT1, TMEM214, E2F5, ACADM, ZNF622, FCF1, FAM89A, PDIA5, NUP58, SNX2, FGFR3, NELFA, DMAC2L, SEPTIN2, ME2, CRYBB2P1, MED25, SNAPC1, HSPA13, ZNF778, GPN3, MOSPD3, ATP6V0E1, ZNF317, CRY1,
TTC8, RRP8, PEX3, DTWD2, LOC100130691, MYLIP, STXBP1, MRPS27, TSG101, SNHG32, CSTF1, MRE11, ZNF197, AMACR, LSM1, TAF1A, KIF20A, DEPDC1, RAF1, FAM13A, GLB1, POLR2D, RNF144B, CHCHD2, TTC4,
RWDD2B, FBXW8, LOC100505783, STYXL1, NISCH, NGRN, H2AC6, EPB41L5, RBM33, BLTP3B, ZNF195, C19orf48P, ECE1, IPO13, DGAT1, FSCN1, DNMT1, WWP2, SERP1, C5orf63, DENND10P1, ZRANB2, AREL1, PON2, RBAK,
NSMCE1, CCDC127, NT5DC1, TRAFD1, IGF2BP2, SPATA20, IL4I1, NEDD1, RAD51C, AZIN2, LARP6, ZC2HC1A, RAB7A, ARHGAP12, CAMK1, B4GALT1, GPAT4, AKR7A2, MBIP, LOC284080, SMAD5, ITPR3, PCBD2, IFI6, GPCPD1,
LRRC58, CDPF1, HNRNPA1L2, CPSF4, WDR1, PTAR1, CACYBP, LOC387647, NDEL1, HDAC2, SSX2IP, DMXL2, RPS15A, SLC16A1, RWDD2A, ZNF107, DNAJC19, TMEM131L, RNPC3, EMC8, ITPRIPL1, IMP3, SPAST, SNRNP48, GFM2,
ZBTB17, ZC3HAV1L, HARS2, SCFD1, METTL14, PAXBP1-AS1, IVNS1ABP, EFCAB11, MRPS34, ARIH2, SLF1, CD46, AKAP8, LOC441242, RALA, RRN3, SNRK, RELT, TMEM35B, LANCL1, ZNF394, BMS1P4, ACOT7, HSPA9, TUBGCP5,
H3C4, MED24, CDC6, ODF2L, RIDA, LRWD1, RPAP2, SLC7A6, SMIM12, ETFRF1, NOSIP, CMC1, CCN1, PAQR3, C15orf61, LAD1, CYC1, PCGF6, EIF2AK1, SLC7A5P1, FLJ33065, RPS6KA1, ZBED11, CES2, ARB2A,
RLF, LOC150776, UTP18, XPR1, NAA38, MAPK6, MTRR, PMPCA, RABGGTA, CBX3, PRMT7, INPP5K, FAM8A1, AIFM1, AATF, GUK1, DTL, PDS5A, PIP4K2A, CHIC2, LARS1, MIR3667HG, POLR1C, B2M, DEPDC7,
RNASET2, KCNK5, NPLOC4, DCPH1, SLIRP, DHDDS, DARS2, MLKL, CRTC1, LDHB, MRPL43, ZNF226, TXNRD2, DDX24, SLC68A1, ARMC2, ANXA1, MTCH2, ACADSB, PGGT1B, RAB3GAP1, CDK1, CNPPD1, MRPL35, CCDC93,
HEATR5A, FAM13B, ZNF669, SPIDR, LDLRAD3, SLC66A1, ASB13, FBXO28, NSUN6, VPS53, NUP43, CNN3, SMIM20, IFNGR1, PROSER2, SAYSD1, ATF6, ERCC3, CPD, AUP1, NINJ1, PDXDC1, LOC100128164, SIKE1, ELOVL7,
COMMD1, ZNF484, SACM1L, RPL36, ILF2, EEF1AKMT2, DDIT3, GON4L, CDC42SE2, ERBB2, XPNPEP1, IFT46, NSMCE3, SWT1, MAVS, FRMD5, MFAP3, CBX8, SMG8, CFL1P1, COPS6, LRRC57, LINC-PINT, TIPARP, IBA57,
DSTN, LGALS3, PILRB, PTDSS2, RSPH3, MRPL17, CD40, VPS35, RBL1, RAB5A, NOC3L, COASY, ZNF684, MKRN1, SYNGR2, LENG8, SDF4, GOPC, TTC1, CDKAL1, OSGIN1, SKA3, FGF9, COA7, RPS27L,
SLC30A9, WRAP73, CD59, SEH1L, CIAO2B, NDUFB8, LOC643723, CEP57L1, NME1-NME2, ATG9A, TEP1, RNF2, ZNF512, TUBE1, FOSB, CLASP2, MRPS25, SPOUT1, SPATA7, TMEM50B, ILK, SOCS3, RNU12, LOC283335, CSDE1
